PADI2 (peptidyl arginine deiminase 2) (part 2 of 5)
Homo sapiens, GTRD 20.06

Method: at least one ChIP-seq meta-cluster of the factor in the promoter, -1000 to +100 bp from the transcription start site

Bound genes, continued:
GNG10, CYP11B1, SMG8, MCRIP2P2, HPN, HLA-DQA1, ZNF22, LINC02747, CCDC47, TSEN54, AL359232.1, NCOR1P3, ENSG00000213612, LRRC37B, KRT18P37, ENSG00000213028, CCDC136, AC109464.1, RNU2-32P, ENSG00000241723, KLHL10, ENSG00000275944, AC006042.4, RPL21P86, AL162431.1,
BEND5, SNORD93, SLC16A1, BMPER, URB1, FMNL3, C22orf15, MOG, AL133240.1, MIR7-3, JCHAIN, LINC03095, MTUS1-DT, DNAJC12, EFCAB12, NOS3, SBNO2, SNORD26, ENSG00000216723, TMEM106C, KRR1, RPS13P2, BCL6, LOC101927702, ENSG00000258711,
SLC7A6, VPS16, GLT1D1, RNU6-121P, NAGPA, TNIP2, PVR, ZNF154, NR2F1, ENSG00000259236, ENSG00000237268, MAB21L3, ENSG00000234758, RRP12, RN7SL351P, APPL1, EEF1B2P8, HLA-DOA, ADSS1, ITGA2B, AFAP1L2, MTTP, CCDC159, CSPP1, CLSTN1,
AC113189.3, FAM167B, TMEM183AP6, ENSG00000270714, PVT1, NFKBIZ, ENSG00000237716, OSTF1, HACL1, LOC100422399, ENSG00000225112, GRIN2A, MXD1, OR7D4, LIPE, INTS12, ENSG00000275945, HSF1, C12orf42-AS1, ENSG00000232832, SDAD1-AS1, YOD1, ENSG00000225387, STUB1, PIPSL,
RPS13P8, TSPAN4, SGSM2, GOLGA2P11, PIK3R6, RN7SL47P, ZNF391, ITGA8, TGFB2, ARNT2-DT, AC011899.3, APOLTP, ENSG00000238108, ENSG00000271919, RPL21P9, PYM1, SLC38A4, SSB, KRT18P32, ENSG00000259864, MARK1, AANAT, CEP97, HOXC10, KDR,
SNORA3C, ZNF774, PRICKLE4, GALNT14, RNU6-339P, MAGI1, Z97200.1, NFU1, LINC02323, PAGE4P1, SPIN2A, RPS27P18, ENSG00000271949, ZNF699, ATP23, ITPKB-IT1, FXYD2, MAP2K6, ATP2C1, ENSG00000251439, INHBA, LINC02897, ENSG00000259157, ENSG00000103472, RBM28,
KRTAP23-1, LIMD1, MAP3K7CL, SLBP, LYG1, ENSG00000249079, IGSF10, ARL2BPP6, RN7SKP55, SEPTIN9, ENSG00000270593, ENSG00000233328, RPL30P5, NR1I2, ENSG00000253552, MIR148A, ARHGEF12, AC004232.1, ULK1, HLA-DRB1, FNDC1-IT1, DSCR4, DDX23, ATP6V1A, HNRNPA3P10,
UNC79, ENSG00000239622, CUTA, TRAPPC4, ROM1, ANKRD9, CCDC126, MAD2L1BP, ENSG00000225681, LINC01609, CDK6-AS1, AC078795.2, LOC403312, CFAP77, ENSG00000235647, TOMM7, RBM26-AS1, ENSG00000235424, LHX1, PLEKHG3, ACAT1, ENSG00000251304, AC139100.2, AL133268.3, ENSG00000237042,
AL162724.1, PIK3CD-AS2, ENSG00000264907, PLCE1-AS2, H3C5P, PRPF40B, RPS6P23, ENSG00000256420, MEF2C-AS1, ENSG00000217178, ENSG00000241416, ENSG00000248554, CETN3, LOC124900555, APBA2, FAM163A, ENSG00000277828, ARHGEF26-AS1, BACC1, ENSG00000277764, CCR3, CYP2A13, DYNLL2, RMDN2, ZNF195,
ABCC4, TMEM41A, SSX1, SENP7, ESRP2, KIAA1328P1, TMEM150B, ENSG00000257767, CTNNA1, ZNF345, RN7SL322P, ENSG00000271105, ARPC5, MCL1, MIR3170, PHRF1, TMEM67, R3HCC1L, ZFHX2, ENSG00000271071, ERCC5, PRXL2A, MYO1H, SLC25A2, SLC7A2,
HP, MTATP6P8, LINC03051, LOC107987142, LINC01140, C5orf15, PRR14L, LRRC51, ARPC1AP1, ENSG00000231264, SRGAP1, ENSG00000229970, AC107993.1, ACTA2-AS1, HLA-DMA, ENSG00000283253, P2RX5, AC008808.1, NEIL1, ENSG00000234076, RPL31P22, RAB30, LOC124902013, ENSG00000158169, TCF25,
PIH1D2, ENSG00000231441, KBTBD3, MAFK, LOC442427, UBP1, ENSG00000273154, MIR128-2, EPCIP, SNRPBP1, NRG1, AC091271.1, EPIST, AC073525.1, THADA, MAN1C1, KIFBP, SLCO2B1, MINDY1, LCE4A, RPRD1A, ENSG00000225360, SNX10, CSNK1D, SNED1,
VPS41, ENSG00000279840, ENSG00000271353, TPM4, PCDHGC4, MACC1-OT1, R3HDM2, DELE1, DDX24, ENSG00000214322, FCRL1, ZNF568, WNT10A, ZDHHC17, GAPDH, NRP2, AC108676.1, MIR199A2, AL359878.1, VXN, AC138811.1, ENSG00000243495, ENSG00000224764, AL136322.1, LOC100421259,
SNHG26, IKBKB, MIR4663, RTN4R, ENSG00000279837, GPX8, ENSG00000227773, PPIP5K2, PRSS35, AC107980.1, LINC02142, THBS3, KLHL7, AL157938.2, TRAPPC8, TM4SF1-AS1, MTMR14, COX6C, AC025271.3, STK31, ENSG00000242097, KIAA1191P2, RPS29P10, RNU6-299P, ENSG00000249345,
APPL2, CHODL, RNA5SP203, VAT1L, CARS2, MEF2C, HCG18, CSK, ZNRF1, RNU6-805P, TXNDC9, ENSG00000236327, ZNF790-AS1, ENSG00000258417, CDH13, RNA5SP273, ENSG00000263862, BYSL, ODR4, ENSG00000264538, RELN, ZSWIM1, AURKB, ENSG00000223393, BRAT1,
ABCA5, SIGIRR, ATOSA, SYN2, AP001267.2, RNU6-395P, ENSG00000239783, AL137796.1, AC003986.3, AKR1E2, PHB1, GPS2P1, AC087276.2, PRELID3BP5, ALPK3, PPFIA1, RNU7-137P, RPL31P18, MIR4749, ENSG00000181222, AL590609.3, TEKT2, MIR5698, SLC39A7, LINC02833,
C8orf58, RN7SL484P, LAYN, AC005609.2, GSDMA, ENSG00000254309, ENSG00000243766, ENSG00000244649, IMMTP1, ENSG00000267166, EHD4, LMNTD1, KPRP, ENSG00000254727, ENSG00000235253, SNORA36B, EIF4EBP1, RNU6-1219P, AC005013.1, MIR483, ZFP90, AL160413.1, ENSG00000234008, S100Z, ARHGAP5,
FHOD3, RABGAP1L, CDCA4, ENSG00000264193, KPNA4, LIPH, CSP2, IGHV5-51, LTBR, OR1L3, SHANK2, CNOT6, PARLP1, ENSG00000266364, AC087235.2, AC092803.1, ENSG00000178882, TIRAP-AS1, ALDH16A1, ENSG00000213513, ENSG00000223635, GRHPR, ENSG00000225407, ACTR3C, TMEM98,
AC084291.1, ENSG00000240995, AMZ2, RNU6-976P, PKNOX2, MYF5, STRBP, OR7E35P, SAMM50, LRRC8C, TNFSF15, KCNA4, PSME3, BATF3, PAG1, ENSG00000271113, RNU6-285P, RPL21P1, RALBP1P1, PSMA3-AS1, SUMO2P19, RSPH9, CAST, AC104461.1, HECW2-AS1,
ENSG00000278572, ENSG00000254725, ENSG00000253528, MPHOSPH8, LARGE1, LOC646665, NFE2L1, ASCC2, BPTF, SALL4, SLC15A4, TRIM74, ENSG00000259854, ECE1, DNM1, ENSG00000220370, AC108472.1, ZNF821, NCKAP5L, MIR3158-1, STRIP1, STAT5B, AK6, ABCD2, TMEM9,
ENSG00000174680, ENSG00000259459, SRP19, ENSG00000255105, CARMIL2, CCDC112, ENSG00000249601, DDHD1, ARHGAP1, OAS2, ANKRD18EP, FBXO41, TOX2, TTLL2, EIF3B, AARD, ENSG00000223476, AL691482.3, LOC283299, ENSG00000238137, LOC112268173, AC092139.1, PSMC1, ZNF683, MPPE1,
RNU7-143P, STXBP6, HIP1R, ENSG00000229037, TERF1, CARD8, TIAL1, LOC105371335, CRB1, ST8SIA1, ENSG00000257289, TDRKH-AS1, LSP1, AC024579.1, ENSG00000177418, ENSG00000236539, NME2, TECPR2, PPP2R2C, ADPGK-AS1, ERAL1, AC091133.1, AL513321.2, SP7, CABIN1,
ENSG00000263369, AC003986.1, ENSG00000265743, RREB1, YTHDF2, NPM1P52, MCUR1-AS1, CMBL, RPS2P33, NCBP2, ENSG00000259269, TMEM273, ST6GALNAC2P1, RNU6-951P, ABTB1, ENSG00000264373, SENP5, LOC101928797, CCT8, LINC02587, DPYSL2, FBXO27, AC012508.1, ENSG00000225507, ENSG00000226117,
PBX3, IGKV1D-8, TTC24, AGTR1, ENSG00000224204, COX8C, RNU1-31P, PCSK4, RNF157, XDH, DRG1, BNIP2, EME1, PPAT, PTPRG, BIRC3, PLSCR1, USP53, MIR5685, IGF2BP3, USP33, RNF141, B4GALT6, RNU6ATAC42P, DGKG,
ENSG00000260219, ENSG00000233609, CATSPER2, AC009163.4, SMIM29-AS1, ZFP91, HECTD1, AC063977.6, ENSG00000280300, ENSG00000251342, KANK1, CCDC14, ENSG00000254336, COX19, RAB3IL1, LOC110467522, ENSG00000232830, PGLYRP3, SPINDOC, MYO1C, CNTD1, COLCA1, RNU6-354P, BANP, AL355482.1,
ENSG00000227776, CD160, HDGFL3, COL12A1, GAS2, TTLL4, UBA6, ENSG00000273331, ENSG00000235120, NMUR2, SLC12A1, ENPP2, TDRD12, ATAD2, HJURP, PRSS3, LOC124906147, TAT-AS1, PPME1, TRIM47, NAA30, APC, DEDD, SNORA71E, FRMD5,
GNL2, NDUFB5, IPO5, AC113346.1, AL157834.1, ENSG00000256292, TPCN2, C12orf43, FAM174C, KIFC2, AC068993.2, ADARB1, IFIT3, ENSG00000236848, TNFSF8, ENSG00000259580, IFT43, ENSG00000235586, SUOX, SYNE1, SPRING1P3, TAX1BP1-AS1, HOXA6, ENSG00000259318, PCSK1,
ENSG00000267395, SHCBP1L, ENSG00000227352, MIR584, DECR1, NECTIN1-AS1, ENSG00000234304, KRTAP13-1, HTR5BP, SERPINC1, ENSG00000249838, ENSG00000243680, GUCD1, ENSG00000274594, ANKRD66, WSB2, NR1H2, FTSJ3, ADGRD1, XKR6, ENSG00000270558, ISG20L2, KRABD2, RPL24P5, MIR5194,
AC079015.1, GSTCD, LTAP1, AC239803.1, ENSG00000231715, ENSG00000250762, RNU4-50P, HMGB3P28, LINC01470, RNA5SP413, BUD13-DT, LOC613206, PKIA, NLRP6, C11orf24, MAPT, HSBP1, ENSG00000250613, SNORA60, ENSG00000275038, ENSG00000204529, ENSG00000255390, CAMKK2, RNF138, IGLV3-27,
OPLAH, RPL7L1, ENSG00000228959, TMEM70, OR4D2, ENSG00000229585, ENSG00000259481, PPRC1, AKAP19, AATF, LGALS2, GOLM2, CCHCR1, AL158055.1, RUVBL1-AS1, PIH1D1, CSTF3-DT, RNU6-1315P, MAN2A2, OXCT1, FLACC1, DSCR9, ANGPT1, ANKRD40CL, LOC124902964,
RPS8P1, ERVFC1, UBR5, AL359694.2, ENSG00000236354, RN7SKP148, RN7SL868P, NCAM1, LINC02403, ENSG00000228034, QRICH2, AL133372.2, KRT18P15, RPL21P135, CCL4, NEK7, AC108516.1, MBTPS1, KRT8P11, LINC01270, PRR14, FAM178B, DDB2, KRT8P12, GNAZ,
PPP4R1, DCAF13, RSPO2, LHX2, NCEH1, ENSG00000197445, LRIG3-DT, ENSG00000255368, CSDC2, PPP4R3B-DT, RNU6-1111P, ENSG00000226314, TMED6, ACACA, MORN5, S100A11, RFC5, MIPEP, CCNYL2, ENSG00000263870, ZNF99, ENSG00000248696, SNORA22B, CCRL2, ENSG00000240063,
RNU6-216P, TLR5, AC084824.3, ENSG00000228432, RSRC1, VAV3, PPP2R5A, ADK, PCDHGA7, MEIOB, CRISPLD1, PLEKHH2, CCDC200, RNU6-1158P, APAF1, ETFRF1, BBS12, BNIP3P42, PTGR3, ENSG00000259434, VOPP1, TAX1BP1, PPP1R2, POU2AF1, SRSF11,
RPL13AP, KIF26B, HEATR6, BCAS1, RN7SKP127, DYSF, KANSL2, TPTE2, ENSG00000240048, ENSG00000250329, PDILT, CNNM1, CYP1B1-AS1, PWWP3A, MRPS11, IL17RC, MSC, FZD8, SH2D4B, ENSG00000214890, PAWR, EXOSC6, GLIPR1L1, AC123595.2, ENSG00000276685,
CMTM8, RPL10P1, SETD5, IFT88, IARS2P1, C1RL-AS1, HDDC2, LRRC28, AOC3, OR5M5P, ANGPT2, NDUFAF6, MIR30C1, NAV3, RMST, PPP1R12A, ENTPD7, MAP6, CHRM3-AS1, ENSG00000279756, GRM8, WDR20, SLC22A6, ATXN2L, NR2C2,
LHX3, EIF4ENIF1, AC233702.9, MIR5094, TP53TG3GP, RPP30, ENSG00000261094, LINC01606, BPGM, AC064799.2, ENSG00000282842, ENSG00000229672, GSPT1, ENSG00000254134, PRDM7, MIR4668, ENSG00000243518, ILK, CYB5R2, IPO11, RUSF1, CENPF, ENSG00000271369, CLNS1AP1, ENSG00000226043,
AC005324.5, ENSG00000279796, LOC100130018, ENSG00000248448, INPP1, AC020656.2, HSPBP1, UBR1, ENSG00000266050, NSRP1P1, ZNF830, MIR4480, RECQL5, POLE4P1, ENSG00000249367, RN7SL177P, CIDEC, SEZ6, ENSG00000249311, URGCP, CKAP5, LINC01291, AC004837.3, ENSG00000260860, ACVRL1,
AC023310.4, LINC02054, MSR1, TMEM220-AS1, RPS23, AC079907.1, PGBD5, ADCK1, ENSG00000279299, RNA5SP484, BEND6, ENSG00000254678, NT5C3B, NDUFS1, LY86-AS1, LOC105369736, LOC102724710, PHACTR1, ENSG00000226068, SNX21, LRATD2, GABRA6, TP53BP1, NPM2, ENSG00000237193,
ENSG00000122872, SYNPO2L-AS1, HAS3, OR2T4, EML5, ENSG00000260870, NAT1, METTL5P4, ENSG00000226213, AC104984.1, MYO18B, ENSG00000278819, AC136628.4, CARD10, ENSG00000270620, MIR3678, GINS4, ENSG00000224094, FAM135A, DNAJC5, THBS4-AS1, CPVL, SF3A2P1, TUBA1A, KMT5A,
XRCC1, AC005537.1, GNAO1, ST6GALNAC2, TIMM10, ENSG00000257126, ZNF414, SMARCA4, TIGIT, LOC400622, LINC01429, MRTFA-AS1, PRKCZ, ENSG00000248861, TOMM40L, CTSBP1, PHEX-AS1, FOXK2, ENSG00000260152, HNF4A, PTOV1, RNU7-41P, RALB, ENSG00000170919, H2AC14,
HIF1A, BTBD3, CRYBA1, LINC02981, ENSG00000255921, MIOXP1, RPL18AP8, LDLRAP1, DET1, RNU6-6P, ENSG00000279426, PHYHD1, AC080013.6, IGFN1, LOC100131041, LINC01940, PIK3R1, AC027682.4, IPO9, AC069307.1, RN7SKP70, PCDHGB7, HIPK1, AC004930.1, ENSG00000271086,
CD226, TSPEAR, OR4S1, MLLT6, AL121901.1, ENSG00000255497, ZNF331, ENSG00000240535, BHLHE41, KRABD4, ENSG00000253102, EMB, ENSG00000261029, KRTAP11-1, CLPS, TNRC6C, PSAP, ENSG00000227195, ENSG00000279491, PLCB3, MIR33B, DDAH2, RPS21, ABTB2, GRM3,
SPATS2, TATDN1, NHLRC2, AC002094.4, GLUL, LOC124909496, LINC01020, TSSK3, AC209154.1, MIR378J, ADRB3, AC244517.11, MRGPRE, MYO19, MAPRE3, ENSG00000259457, MAP3K11, NIBAN1, DUX4L26, TTLL3, ATG4B, ELOVL2, ENSG00000257643, PLG, DUX4L33,
TMEM215, AC016737.1, KRTAP3-1, TET2, ZMAT5, PDLIM2, DEGS2, CDC25B, TPRG1, MIR6853, CLK1, SVEP1, APCDD1, DZIP3, LINC00208, SNORA9B, RASAL2, MIR99AHG, PIEZO1P1, CCAR1, GLT8D2, KLHL12, LOC646548, ZNF678, ANKRD28,
KRT41P, LINC02824, ENSG00000235282, KRTAP10-12, LINC00967, MAPKAPK2, INTS4, CD84, UBE2Z, SARM1, FKBP8, ENSG00000231588, CFTR, CASR, CIMAP1B, ENSG00000213606, LINC02420, ATP8B4-AS1, ENSG00000280117, ENSG00000225259, CDC27, TMEM263-DT, OLIG3, ENSG00000259397, ENSG00000253549,
SNORD14, RMDN1, NELFA, TESK1, LRMDA, PNN, PAPOLB, STK3, ENSG00000225063, ENSG00000228711, LAT, TTC9, APRT, SFXN1, ALDH3A2, AL731537.2, ENSG00000242314, SDHAP3, AC104532.2, EFHC2, AC007991.3, IL5RA, SCN9A, AC105177.1, ENSG00000238085,
HMGN1, RNA5SP75, FANCA, NUFIP2, ENSG00000213430, VPS51, RNU4-34P, DBIL5P, MT-TL1, ENSG00000213592, NDE1, PLEKHA5, ENSG00000213209, AC005144.1, LAD1, RN7SL398P, CDC42SE1, POLR3C, ENSG00000226284, AC011676.1, KCNMB3, OLMALINC, ITGB3, GREM1-AS1, RTBDN,
DAXX, PDCD6IP, ENSG00000259655, FNDC1-AS1, TRAF5, AC091564.2, PLEC, NDRG3, DHRS12, DDX25, ENSG00000218283, RNU6-1261P, AC026336.2, SFTPC, ENSG00000232114, AC005225.1, AC013286.1, AC004584.3, PPM1H, MTBP, AL049836.2, CLDN25, STAM-DT, RNU6-1147P, LOC101929268,
GASK1A, OGA, SPEG, ATP5F1A, GATA1, PRXL2C, CCDC83, RDX, ENSG00000237423, ITGA1, ADI1, RPS2P19, OLFML2A, PLCD3, LINC03223, TNK1, FGL2, FAT1, C6orf132, ENSG00000257405, MIR1282, AL590822.1, ENSG00000249290, ATP8B5P, ENSG00000270409,
LINC02722, USH2A, SRCAP, ERF, OR10K1, IGSF9, FAM217A, WDR76, SEMA6C, C6orf141, LOC100421658, AMN, ENSG00000227436, POLR3G, ILKAP, ENSG00000232765, PHF19, SLC13A2, TMEM62, Telomerase-vert, RN7SL426P, SCAND3, EIF2B1, AC104113.1, CERCAM,
ENSG00000257897, ULK4, AC136475.3, LRRC34, ENSG00000214264, AC090425.3, SLC47A1P1, SELE, DRC11, ENSG00000225165, AGMO, KILH, AL583839.1, ALDH9A1, ENSG00000119660, TVP23B, CBFA2T2, ATOH7, TMC5-AS1, RASIP1, RARA, AL928654.2, ACTC1, NECAB2, EPS15-AS1,
CAV1, ENSG00000239265, AL158166.1, EVA1CP6, ADORA2A, ARHGEF11, DMXL1, AEBP2, AC108136.1, CHMP5, ZNF8-DT, AC004160.2, LOC101928782, PCDHGA11, RPRD1B, LINC01278, PEX5L, RNU6-778P, FCHSD2, JAM3, NDUFS6P1, PDZK1IP1, ANKRD20A18P, CMKLR1, FAM181B,
RPL7AP26, GALK2, ZNF605, SLC25A39, AL606970.2, MSRB3, ENSG00000278862, POFUT4, MBP, RAD54L, EEF1A2, AC107982.2, MPPE1P2, ENSG00000254985, ENSG00000236333, NKAIN4, MGARP, HOPX, MRPL42P6, CZIB, LOC124900193, EPS8L1, BIRC2, PXK, TRGV5,
HACL2, AP000432.1, 5S_rRNA, AL596247.1, ENSG00000260571, TSEN2, ENSG00000283580, ENSG00000232943, ENSG00000232368, CPNE8, SP9, KRTAP9-9, ZNF692, LRRC1, LOC124906209, LINC00426, PPP3CB, SP140L, MIR4646, NIP7, ENSG00000257303, ENSG00000253669, DIDO1, CSNK1G1, AC005391.1,
RPL7, SLC25A48-AS1, PRDM4, RNU6-1084P, MIR6846, CHCHD6, PRANCR, CNKSR3, NAA38, RPL7AP65, INHBA-AS1, DECR2, RAE1, RNU7-26P, ANGEL1, RAB9BP1, IGHV1-2, ENSG00000272160, MIIP, COPB2, RSL24D1, AP2M1, ENSG00000257941, USP50, AC051619.4,
IGDCC4, PDE6A, FCHO2, QTRT2, SYT15B, ENSG00000253720, MIR124-2HG, PHF5A, ENSG00000218502, ENSG00000260274, RAB6B, RFPL3, ENSG00000260766, RING1, AP001628.1, PHF21A, RUNX1T1, KICS2, ZMAT4, ENSG00000278938, ENSG00000257252, ZNF300P1, AMD1, ENSG00000249590, ENSG00000249774,
ENSG00000225850, NUDT5, ALOX15, AC008080.2, ENSG00000258304, MEGF10, CNIH2, ENSG00000232815, AC024560.3, VEGFB, ABCC5-AS1, AC131159.2, AC007216.2, ENSG00000213386, ENSG00000279104, SRSF1, ENSG00000255968, RNU6-541P, ENSG00000201628, VPS33B-DT, PUS3, AC099329.2, RPS25, AC020743.2, ENSG00000275115,
LOC107986281, UBAC2, GK2, ENSG00000198211, ENSG00000263125, LUC7L, IGHV1-14, AC084819.1, RNU4ATAC2P, SPOP, AC011978.2, RAB17-DT, RDM1, IGHA1, PTCHD3, FER, AC034229.3, KIF5C, DOK5, PON2, HMGN1P8, ETV3, GAPDHP55, AL034376.2, HSPA4,
ENSG00000265402, MROH8, SYS1-DBNDD2, TCP11L2, CIB4, CT75, TF, AL118556.1, ADAM5, PDP2, STAT5A, ENSG00000265421, ENSG00000226330, RPL21P57, SLC25A32, MYO16, ENSG00000264970, TRAPPC10, CCDC24, CLUL1, MTG2, UNC5CL, CCNYL1, KRT20, C1orf50-AS1,
PCNP, BNC1, AP000753.1, STIL, FOXRED1, CD81, LOC100288001, DHX16, DENND1B, LOC100288097, ENSG00000240246, GORAB-AS1, PTCH1, LLPH-DT, GIN1, RPS27AP5, ENSG00000274225, MKNK1, DKK3, UGT3A2, MIR4797, LINC01947, RNU6-863P, MTND2P7, ENSG00000232925,
ENSG00000260658, ENSG00000242925, ABHD16A, PLEKHG4B, ENSG00000280069, AL137026.1, DUX4L17, ATP2A2, TRAIP, ENSG00000246283, IGHV3-16, CNTN5, TMEM233, STYX, EXTL2, RN7SL292P, ENSG00000196605, SMARCAD1, UTS2B, P3H1, KAZN, AL136115.2, AC004233.1, MAN1B1-DT, PENK,
VPS35, AL450468.1, AC027088.2, ENAH, MIR6781, DGAT1, EOMES, BCAT2, VMP1, AC018362.2, CES1, TMPRSS13, KRTAP19-1, ARHGEF19, ENSG00000258485, ENSG00000227245, ENSG00000260308, HNRNPAB, ENSG00000258465, AC079600.3, ADAT3, SEPTIN2, CLEC4D, AC010319.4, EMBP1,
H2AC11, TUBA8, BDNF, ACTMAP, DDX4, RN7SL278P, KRT8P20, LOC391674, CCM2, ASTN2, RPS3AP32, FOLR2, ENSG00000242068, RPL13P11, PAH, LEMD2, RFX5-AS1, GRAMD4, SDF2, ENSG00000254198, SNHG1, TANC1, STAB1, TRAF3IP2, PDSS2,
ENSG00000236136, AL391095.3, PCOLCE2, ZNF850-DT, KRT8P36, ENSG00000242358, ADAM9, YWHAH-AS1, SPG11, MTHFD2P3, GSDMC, AC090948.2, RNU6-481P, KRT6C, USP3-AS1, SDHAP1, CLYBL, COL5A1, TMEM106B, SNRPGP8, PABPC4, KCNH7, ADAD2, FYTTD1, AL162391.1,
SFTA2, ENSG00000250760, RPGRIP1, THBS3-AS1, NEDD4L, AL391834.2, RN7SKP279, SLC30A8, SLFN13, TPTE, MAST3, AC134508.1, ENSG00000229948, MIR7-3HG, CHEK2, WFDC21P, VAMP4, PRR5L, ANKRD6, TIMM44, DNAJC19, PRRC2C, COX7A2L, GRAMD2A, LINC02561,
PPFIA2-AS2, GLIS3, ZNF761, OPRM1, ZNF691-DT, RN7SKP259, HMGB1P11, ARMC3, TRBJ1-2, SYN3, AACS, AC108727.1, HMGN1P17, ENSG00000216412, MACROH2A1, LINC00661, ANKRD30A, OCM, ENSG00000225914, STK40, FBL, ERCC4, ENSG00000201428, MROH1, FREM1,
GRIP1, AK6P1, BALR6, BCDIN3D-AS1, ENTPD1, FSD1L, ENSG00000278992, SLC45A4-AS1, ADAMTS12, USP30, AC093503.1, ENSG00000258752, IL17D, ENSG00000234041, MIR4427, RCN1, SYCP2L, LOC124902923, SNORA73, CREB5, DEFB133, TCP1P2, STAMBPL1, RPL36AP48, MYH11,
TRGV1, STX1B, ENSG00000257275, AC106791.2, RN7SL554P, AP000146.1, RNU6ATAC2P, E2F3-IT1, ENSG00000279774, AL160396.1, LMBR1L, ENSG00000179994, SLC35F4, PRMT7, ZNF57, CASP8, ENSG00000205955, USP15, SMG7, PSME3IP1, FAM110C, CMAS, KIF15, ENSG00000251627, RNA5SP349,
LOC105375344, LINC01972, MIR6726, FOXN3-AS2, RD3L, LOC112268411, RIOX2, PHYKPL, RNMT, ANAPC2, C5orf47, ZAR1, VPS26A, IFT54, ENSG00000258777, AL365205.4, CABP1, DOHH, CA9, ENSG00000258531, RNU6-1316P, LOC101927141, ENSG00000220745, ADM, ZFAND2A,
ACAD9, CNTNAP1, SLC7A9, PLEKHO1, VIPR1, UBE2B, ASAP1, ANKRD49, RUNDC3A, RN7SKP222, IDI1, LINC02603, ENSG00000259452, PIK3R5, AKAP10, HNRNPU, PRPF8, MBIP, PLCB2, PDE6G, LINC00654, RAD17, ENSG00000224808, STARD5, AL157392.4,
AL121992.2, ENSG00000229704, SH3BGR, LRFN5, FBXL5, FANCI, RPL17P27, AK3P7, KMT2B, HDIP1, LNCROPM, TUBGCP6, LOC107986163, CSF2RA, ENSG00000272384, LOC100287355, ENSG00000226133, EML4, ENSG00000259358, MAP3K20, XKR4, RNA5SP456, ATG14, ENSG00000267185, NECTIN1,
NR1H3, ENSG00000233491, SLC68A1, SLC7A11-AS1, VRK1, AP003472.2, ENSG00000242337, BCL7B, B4GALNT1, PPP2R2A, ENSG00000280128, KCND1, LARP1, GRK2, RPL27, PHPT1, UNKL, RN7SL636P, EXTL3, LIPG, PALM2AKAP2-AS1, SLC16A9, SNORA22C, AC117394.2, AC243654.3,
SNORD1A, ENSG00000279193, ENSG00000216966, MIR618, LOC100420324, REXO2, RPL21P65, RANGRF, PKIA-AS1, MAST2, FANCD2, AC124067.1, ATP2B4, RPL27AP2, SKAP1, TRNP1, TMEM79, HDAC11-AS1, MIR211, ODF2L, ENSG00000259161, VPS33B, MYDGF, RPL31P34, FBXO21,
LGI4, KAT2B, PYDC2, ASGR1, AL390774.2, DAPL1, TSC2, AL157392.3, ZKSCAN2, RPL13P10, ENSG00000267595, LINC02734, SPINT1-AS1, LKAAEAR1, ENSG00000236712, CSMD1, GLP2R, SLC30A3, MATR3, CFAP95-DT, ENSG00000228076, AC012368.1, ENSG00000261197, LOC101928618, SLC36A2,
ANK3, PATJ, CLOCK, VPS13A, NRDC, ENSG00000234946, TOP6BL, FLYWCH1, TRIM41, RPL30, AC011373.1, NTN4, RCC2P4, TMEM132B, ENSG00000223511, NKX2-5, RN7SKP145, RAD51C, SHKBP1, ARHGAP22, TPTEP1, ENSG00000221753, E2F8, MIR4493, ANKRD33BP1,
BIN2, ABCC9, API5, CHD6, NRG4, MAPK8IP2, MIR548Z, LOC124900243, AC099811.5, RAB35, STX3, LRCH4, CHEK1, AHCYP2, ENSG00000229389, SLC6A12, CADM1, ENSG00000253364, IL12RB1, HNRNPUL1, THAP12, MARCOL, ENSG00000237951, PPP3CB-AS1, BIRC6,
EXOG, ATF6B, TUBAP2, EPN2, SNORA64, ENSG00000236616, RN7SL301P, DNAJB6, ENSG00000234406, ENSG00000214269, NLK, ENSG00000259560, BEGAIN, ENSG00000233810, CD300LB, LINC02720, SPINT1, ADHFE1, SRL, ARHGEF2, BICC1, TUFM, ENSG00000225770, AC011396.3, GPA33,
PRLR, LGALS9, SCAMP4, GTPBP2, CREB3L2, NKX2-8, ENSG00000260018, LINC00112, IGHV3-41, AC087623.2, AL162430.2, KISS1R, ENSG00000269837, RPS23P9, ENSG00000225730, TRMT44, ATP13A3, MNT, UTP18, UBXN10, ENSG00000224758, WWOX-AS1, EIF3E, ENSG00000276873, ITGB1BP1,
H2BC1, TMCO5A, AL365258.1, AC004754.1, ATP9B, ENSG00000259712, LRP12, SNRNP25, SNORA63E, GOLGA2, ADAM32, FGF13, GGT5, CBR3-AS1, ENSG00000233665, TMEM254, GGPS1, LINC02693, ENSG00000150526, IKZF3, AC026401.1, ENSG00000246596, MIR4671, RNA5SP278, NSD2,
WEE1, SNORD82, ENSG00000279570, ENSG00000215184, CCDC198, AC008035.1, SNORD116-19, RNU6-61P, MAN1B1, JRKL, CXCL16, SFMBT2, ENSG00000279414, RORB, AC015631.1, STIP1, TPST1, ENSG00000223595, MXRA7, CLEC11A, PCDH15, ARL6IP4, TEX9, HNRNPA1P70, EVA1A,
SLC11A2, AP003355.2, MIR3681HG, KIF26B-AS1, ANGPTL5, ERI3-IT1, AC254629.1, FAAP20, SRGAP2, SCG3, DACT1, TBCCD1, RNU6ATAC8P, C1orf220, AP000426.1, HOXB-AS3, KRT18P55, EPDR1, LINC02043, KIAA0586, CRACD, EIF2B4, SPAG9, RPL12P10, ECD,
COL7A1, SCN11A, MIR1913, ENSG00000234629, ACKR1, CUL1, XYLT1, CSMD3, INTS15, ENSG00000254496, ARGLU1, LOC100419713, MYO15A, RNF169, NCAPH2, OSGIN2, AC012564.1, PDE4D-AS1, ENSG00000253819, RPL17P39, RRAGC, TMED9, KRTAP12-1, ENSG00000256725, IL9RP4,
AMPH, GSK3B, TARS1, SIX1, PCNX4, POLR3E, GC, ENSG00000235200, RNF216P1, AP001267.1, FERMT2, AL121845.4, ZNF37A, PIERCE2, TNXB, OSBPL8, CASQ1, CYP17A1, RPL31P11, EGFL8, PXDN, GGA3, RARS2, HSPB3, BLOC1S6,
DUSP21, ENSG00000267265, RPL23AP65, IKZF4, ENSG00000279815, KRT15, ENSG00000246451, PDCD5, AC092574.2, CASP2, COG7, HMGXB3, NPRL3, LINC03102, ENSG00000226967, PDE3A, RCC1L, ENSG00000145391, NBPF3, PIGC, ENSG00000233352, TNPO2, ST18, ACKR2, RNU6-523P,
TDRD9, CUBNP3, VPS25, ENSG00000270499, GPR143, TM4SF20, ENSG00000261886, SNORD112, PRM1, TKT, LRRFIP2, ENSG00000257683, ITCH, USP13, NEK8, CRAMP1, ENSG00000277119, LOC102724877, HMGN1P15, APH1A, ARID5A, EDRF1-DT, FRS2, ENSG00000205971, PDCD11,
ACSL6-AS1, ARHGAP6, PAGE3, AL161729.2, HMCN2, METTL25, SOX30, AL138762.1, SIPA1L3, AC113615.1, CTSF, VSX2, SLC26A11, ENSG00000224172, BCAT1, FLJ12825, VTI1A, ASIC4, SOX13, C21orf58, MICALL1, EFR3B, NT5DC3, AF131215.6, OR7E116P,
USP1, ENSG00000250482, JRK, KRT8P7, HMGN2, TRHDE, RPS5P5, AC091544.2, RGS20, ENSG00000257488, MIR7854, GTF2A1, ENSG00000249140, OR5BQ1P, ENSG00000227080, OSBPL3, GTF2F1, AC093206.1, MTR, IKZF1, RNU6-336P, SNORD109A, XAGE-4, RPL5P2, GMPS,
AC002480.2, ILF3, MIR30D, NBN, ENSG00000148362, DNTT, OR10AE3P, NDUFA8, DDX52, KRTAP20-2, ENSG00000279322, UPF3A, ST3GAL3, ENSG00000249407, ENSG00000258445, FAM9B, SMYD2, SLC25A36, IL6-AS1, RNU6-966P, H3C7, RAB30-DT, LYPLA1, ENSG00000270929, AC083836.1,
BANCR, XRRA1, ENSG00000251276, AKAP1-DT, ITGA2, NUCLEOLIN, OTUD6B-AS1, ENSG00000255169, ANAPC4, CYRIB, SAP30BP-AS1, IFT81, AP3B1, OPCML, ELF5, ENSG00000267506, KCNJ10, KMT2A, RNU6-533P, DOCK6, CCDC60, ACCSL, ENSG00000234782, ENSG00000229182, SPATA45,
STK11, TFIP11-DT, SRP14P2, NIM1K, LOC105372753, ADORA3, RN7SL311P, CSTF3, ENSG00000260157, ADPGK, PRKCH, SLC12A5-AS1, STK24, RNA5SP137, ENSG00000250914, ENSG00000249412, GLB1L, LINC01209, ENSG00000225182, RNU6-328P, NACA, ENSG00000255073, TTC39A, HOXA13, CTC1,
PABPC1, KCNQ1, EI24P1, EIF2AK4, IFNWP5, SNX30, CLRN1, TDP1, ENSG00000261645, PDAP1, TOP3B, AC022558.3, GRAMD2B, KRT86, ENSG00000255085, MNDA, ZFAT, ENSG00000280449, PPM1D, PSMB4, CDH26, ENSG00000261965, DNAAF10, AC126177.3, LINC02102,
PCNX2, ENSG00000253650, LINC02985, ANKRD11, BEND7, TMTC2, SRP72, ENSG00000248702, LOC644169, AC012317.1, MOCS3, HUNK, ADIPOQ-AS1, CYP26C1, TMEM191A, AC068189.1, FAM209B, ENSG00000278332, CANX, AC022613.3, PANX3, ENSG00000273806, TFPI, AC113361.1, ENSG00000282865,
EIF4H, CDC40, MSANTD2, EDDM13, RN7SL582P, ADH5, CCK, AC022893.1, ENSG00000235746, STXBP1, L3MBTL1, NEDD9, SCAF11, ESRRG, POP4, ENSG00000269514, VIPAS39, MICAL1, CEROX1, ZBED8, JAG1, USP25, RN7SL687P, AC008050.1, UNC93B1,
DRC12, PTGDS, ZNF556, ENSG00000236408, Metazoa_SRP, HHIPL2, IL7R, HLA-C, CCNE2, NRG3-AS1, ZPBP, PGAP3, ENSG00000255226, PLAC9P1, FADS3, ENSG00000243423, KCNIP1-OT1, SGMS1, PPP1CC, ENSG00000254274, RSAD1, GRM1, RPL23AP75, KIR2DL4, AREL1,
SELPLG, ENSG00000258679, LINC00485, GADL1, SLU7, NGLY1, CD209, ENSG00000235525, ENSG00000231293, TMEM196, LINC02863, LOC124902752, MSC-AS1, LINC01332, SFTPA2, FGFBP3-AS1, AC130895.1, KCNJ1, ENSG00000258288, ENSG00000259235, AP003100.1, CACNA2D1, AC025576.2, PDE1B, EP400P1,
TDRG1, LOC646804, FER1L6-AS1, PIEZO1, IL1R2, RNU1-15P, LGI1, GJD3, VWDE, STMND1, ENSG00000258740, OTOG, NSMCE1-DT, ENSG00000271598, EDARADD, BHLHE40-AS1, EIF5, ENSG00000259753, ENSG00000237331, TESPA1, KLHDC4, SETD4, MIR4294, SHC4, LINC01227,
ENSG00000227201, LOC101927793, KIT, RNU6-878P, ALG10B, PDP1, ZNF254, MAEL, AHNAK, MIR205HG, ENSG00000255703, FASTKD4, ENSG00000250025, RN7SL455P, PRKCSH, AURKAIP1, ZBTB24-DT, AP000317.1, TSPAN33, SLC14A1, DMGDH, SMARCA2, GLRA1, HGH1, RNU6-333P,
AL139022.2, FHL1P1, KIRREL3, ZCCHC24, ENSG00000224896, P2RY6, AL353708.3, DTX2P1-UPK3BP1-PMS2P11, ENSG00000267002, C8orf82, POLR3DP1, CIZ1, DNAJA4, PNLIPRP1, RPL23AP51, ST6GALNAC6, ENSG00000275547, BTF3P14, ENSG00000257763, LFNG, ENSG00000124593, MIOS, DACT3-AS1, TRIM16L, LEMD1,
TCTN3, MIR6760, DNAJB6P8, AC131274.1, ATP5MC1, LOC100507250, ENSG00000280214, ENSG00000279673, ENSG00000214657, SLC6A13, ARID5B, LHX2-AS1, PPP4R3C, RNF166, OPA1, TNFAIP3, AP4M1, LOC124900524, PREX1, ARMH1, LACTBL1, AC016933.1, ART3, MRPS28, SYNE2,
FIBP, YY2, SGTA, SLITRK3, IGF2BP1, MANEAL, USP43, SLC7A7, ENSG00000273674, ENSG00000283057, PLD3, IFT80, CHTF8, ENSG00000254150, ALDH3B2, MICOS13, PYGL, ENSG00000273796, CNPY2, KRT78, ANPEP, ENSG00000250391, TAF11L14, ENSG00000259308, HLTF-AS1,
AC126365.1, AL118558.4, RPL6P20, ENSG00000258778, GPR137C, TFDP2, AC004233.3, EBAG9P1, AC090753.1, LINC00174, SYT10, MIR1231, LINC02987, PITX3, STBD1P1, CHD9, CCNB1, TTC3, FAM149B1, FCN1, KRT23, SACK1C, ABL1, ENSG00000258981, ENSG00000272800,
LOC105372165, E2F1, CSF1, FBXL15, MGLL, ACOT6, TPO, PFKFB2, DCAF4L2, ARID1B, CLDN18, HELQ, ENSG00000255627, LOC391711, ENSG00000267384, TRIM6-TRIM34, LPP, AC004943.3, SETD1A, ENSG00000167459, APOO, APBA1, AC015845.2, ITGB1, ENSG00000254522,
SIGLECL1, CUL9, RNU2-43P, ENSG00000225122, PKD1L2, AC025754.1, ENSG00000279429, ENSG00000226243, AC008121.2, PPP1R2C, AC073389.1, AC023632.6, PPFIA2, AC022034.4, OSBPL10, ENSG00000219392, ASRGL1, FCMR, WRAP73, AC104984.5, DHRS7B, ENSG00000212769, AL132657.2, FEN1, RN7SKP242,
PEAK1, SSNA1, FARS2-AS2, HOMER2, ENSG00000258091, PHYHIPL, C1orf50, LOC105370532, ZNF232, MTA2, ENSG00000277188, GNA12, TBCD, ENSG00000239510, RPS17P3, ANKRD17, HPSE2, INIP, TBX3, MEAK7, ENSG00000249183, CLEC3A, SEC22C, MTND2P12, CLUH,
SEC62, RANGAP1, ENSG00000261054, ZNF736, IL17B, N4BP1, ENSG00000269763, DDHD2, SRP14P3, ENSG00000282527, CDC42BPA, RN7SL192P, FARP2, GSTO3P, ERMAP, LINC01501, CDC25C, AL592494.2, ATF6-DT, AC016590.3, ANKMY1, RHBDD3, ENSG00000257402, RPL6, SELENOP,
LUZP2, BDKRB1, LOC643381, CFAP74, TMEM109, COL18A1, FLOT2, MIR4512, LINC00479, ATP5F1B, DNAJC9, CALML3, NOX5, ENSG00000179082, SLC16A3, ENSG00000270739, ENSG00000237249, HYLS1, PPP2CB, STX18, ITGA9, CHST12, SCNN1B, ST3GAL2, ENSG00000219529
